positive regulation of extrinsic apoptotic signaling pathway
Xenopus laevis, Gene Ontology annotations

Any process that activates or increases the frequency, rate or extent of extrinsic apoptotic signaling pathway.

Identifier: GO:2001238
Synonyms: positive regulation of extrinsic apoptotic signalling pathway
Parent terms: is a positive regulation of apoptotic signaling pathway; is a regulation of extrinsic apoptotic signaling pathway
Regulates: positively regulates extrinsic apoptotic signaling pathway
Aspect: biological process
Evidence codes: IEA electronic annotation

Genes annotated directly: acts upstream of or within, IEA (4):
bid.S tnfsf10.L tnfsf10l.L tnfsf10.S
